Gene set: decreased circulating glucagon level
Species: Mus musculus (genes given as human orthologs)
Database: Harmonizome dataset MPO Gene-Phenotype Associations
Description: reduction in the blood concentration of the peptide hormone secreted by the alpha cells of the pancreas that normally plays an important role in regulation of blood glucose concentration, ketone metabolism, and several other biochemical and physiological processes (Mammalian Phenotype Ontology, MP_0002696)
Link: http://www.informatics.jax.org/searches/Phat.cgi?id=MP:0002696
Set type: phenotype
Association: gene-phenotype associations from phenotyping studies of knockout mice
Measurement: association by various assays depending on phenotype

Genes (17):
- CACNA1B (calcium voltage-gated channel subunit alpha1 B)
- NCOA3 (nuclear receptor coactivator 3)
- DBH (dopamine beta-hydroxylase)
- PITPNA (phosphatidylinositol transfer protein alpha)
- GPR68 (G protein-coupled receptor 68)
- GHR (growth hormone receptor)
- CHRM3 (cholinergic receptor muscarinic 3)
- SCG5 (secretogranin V)
- CACNA1E (calcium voltage-gated channel subunit alpha1 E)
- GPER1 (G protein-coupled estrogen receptor 1)
- PCSK1 (proprotein convertase subtilisin/kexin type 1)
- FFAR1 (free fatty acid receptor 1)
- PDYN (prodynorphin)
- CREBBP (CREB binding lysine acetyltransferase)
- FOXA1 (forkhead box A1)
- ONECUT1 (one cut homeobox 1)
- GNAS (GNAS complex locus)
